Organism: Homo sapiens
Source: Harmonizome dataset DISEASES Text-mining Gene-Disease Association Evidence Scores 2025
Set type: disease
Association: gene-disease associations from automated text-mining of biomedical literature
Measurement: association by text-mining

Genes (1067):
ATP4A ATP12A GAST S100A8 TFF2 IL1B CXCL8 TNF IL6 MUC6 IL10 IFNG CD4 PTGS2 SST CHGA CDX2 MUC5AC ALB GHRL IL17A TP53 CDH1 IL4 CD8A
HRH2 CRP TLR4 CBLIF PTPN11 MUC2 CYP2C19 TGFB1 PGC STAT3 FOXP3 IL1A CEACAM5 CTNNB1 GPT INS AKT1 TLR2 NOD1 GKN1 IL2 SRC BCL2 NFKB1 PIK3CA
MEN1 ATP4B PIK3CD SIGLEC8 PIK3CG CCKBR PIK3CB IL5 SCT IL1RN MUC1 IL18 NFKBIA IL13 EGFR CD274 PXDNL PXDN TFF3 CDX1 ACTB TFF1 CTLA4 MYD88 GAPDH
CCND1 IL22 RUNX3 CASP3 DNAH8 MLN JUN LGR5 MPO EGF ERBB2 MTOR MYC SYP HSPD1 MMP9 CLDN18 TGM2 TGFA CCK MLH1 TLR5 SMOX CCL2 LTF
CD44 DDX53 NOS2 BHLHA15 IL33 CXCL1 AIRE MME PCNA CDKN2A BAX SHH GKN2 KRAS LEP F2 CSF2 MALT1 MAPK3 ICAM1 GCG MET KIT TLR9 HMOX1
CCL5 CYP3A4 ACE PTGS1 PGA3 STAT1 IL11 NOD2 TCN1 HTRA1 JAK2 PDCD1 HIF1A PTPRC OCLN CASP1 MMP7 VIP TOR1A A4GNT KRT7 POMC BIRC3 HDC CD5
TJP1 CYCS FOS NCAM1 HAMP TAC1 PTEN IL17F CD68 CD34 TG CCL20 ODC1 PGA4 CD80 CD86 KRT20 CD19 CD79A ITGAM GPX2 CXCL10 GPX3 RNF180 AFP
NLRP3 GPT2 F3 SMAD4 IFNA1 CCL3 LIPF GPX7 BCL10 GPX5 BCL2L1 GPX6 IFNB1 LOC102723407 GPX8 MMP2 TLR1 CCL26 CXCL2 DEFB4A FASLG ENTPD2 PPARG SYK AICDA
CR2 HP CD28 CASP8 MSH2 PTH PPIG CD40 CCL11 PSCA FN1 CXCL12 TPO CHUK TRAF6 ENO2 HBEGF ITGAX TSLP SELL FUT2 RHOA ARID1A CXCL13 PIK3C3
CDH17 PPY RELA IL7 GRP IRAK1 DNMT1 BIRC5 TLR10 GSK3B NUDT10 CXCR4 HGF TBX21 NFE2L2 IKBKB CLDN7 CLDN4 IL15 GRB2 PGR SNAI1 ANXA5 AREG VCAM1
MMP3 BCL6 MARK2 CASP9 SLFN12L ESR1 MSH6 ACE2 IGF1 CSF3 ARG2 SERPINA1 PNLIP CXCL9 REG4 PDCD1LG2 SPN PDPN CXCR2 SDC1 GLI1 TNFRSF1A CD40LG EPCAM B2M
CCL4 PIGR OLFM4 RPRM CCR7 FGF2 ABL1 HSPA4 EPO REL AQP3 RELB CD209 DEFB1 CLDN1 REG3G RAG2 ATG16L1 HPGD GATA3 PMS2 PRF1 ANO1 ALPK1 ITGAE
TRPV1 LRBA EPX MDM2 HNF4A KCNE2 ARG1 IL3 AMY2A MUC13 MGMT TLR3 BARHL2 ITGB2 CSK BRAF IL9 NOXO1 IL32 REG3A IL1R1 MMP10 CRK CXCL5 PDGFRA
SOX2 CLDN2 SI KRT19 DEFB104A MUC4 RSPO1 PGA5 MMP1 JAK1 MTR LOX HPN CKM SOCS3 PRTN3 STAT6 CKB NOX1 MADCAM1 SLC9A2 KDR CKMT2 MGAM CCR6
IDO1 GZMB RAG1 CKMT1B DCLK1 TP53BP2 TCN2 ACKR2 FGF7 CAPN14 ICOS CCR3 TFRC PTGES CREB1 CAMP PTGER4 REN ADIPOQ CCRL2 C1GALT1 WNT1 LY96 CDKN1B ERVW-1
DEFA5 NQO1 TNFSF13B AMY1B NR1H4 PYY HLA-DQA1 PARP1 CYBB PTPRA MTHFR IRF3 FGF10 ERV3-1 ERVFRD-1 TTR FUT4 PECAM1 FCGR3A LRIG1 CD38 DAPK1 GSTP1 IL2RA NFKB2
CYP2C9 DNTT PLCE1 ALDH2 ALOX5 ATM ZEB1 NOG CYP2E1 ARPC1B MYZAP MCL1 SELE CXCR3 CD69 LTA FCGR3B ASIC3 SMAD2 TXN RNASE2 MAP2K1 CD55 NLRC4 NELFCD
CTNNA1 TGFBR2 ADAM17 NOTCH1 DEFB104B MB TNFRSF18 CCL25 FIP1L1 IL7R BECN1 DUOX2 IRAK4 CCL17 TIMP1 KLF4 CXCR5 VIL1 CD276 AMY2B CCL19 XIAP AHR TNFRSF8 RNASE3
ITGB1 CDC42 CCL21 HSP90AA1 XDH WNT5A CDKN1A DUOX1 NTAN1 DEFB103A MAPK1 SIRT1 CCR9 APC TNFSF11 KEAP1 IFNA2 CDH2 C3 EDN1 CDK2 MT1E GPBAR1 MAPK8 NOS3
TNFRSF25 CLDN8 MUC5B CCNL2 ACHE CDK4 SMAD7 FGFR2 BCHE TLR7 MUC7 CD27 FGF4 HERC1 CMA1 WFDC2 FUT3 HDAC9 DMBT1 AGT KNG1 PLAAT1 OGG1 MAPK14 NT5E
PTK2 GSR RIPK2 CYP2D6 SMAD3 PLG CFTR PRL TCHP FAS HPRT1 IFNA17 GGTLC3 MMUT FGF18 VWF CTSZ NPY IL5RA CXCL16 S100A12 EZH2 CD163 SPP1 ADA
ASIC2 HSP90AB1 IL4R FGF20 SOX9 PTCH1 FGF9 IHH AIM2 STAT5B AQP5 PRKACA FFAR2 CTRB1 MUC17 CD74 RNF43 THBS1 CRH IL17RA TBL1X HLA-DRB1 SNAI2 CTRB2 DPP4
FGF5 FGF3 TMEM201 PRKACG FGF22 RASSF1 BRCA1 SSTR2 FGF16 NR1I2 KRT8 FGF8 CXCL11 FGF17 FGF6 CCNB1 TIGIT PRKACB MAP6 CCL24 PCSK5 CLEC4E ADH7 EIF2AK3 LGALS3
TERT CCL22 GUSB RPL22 PPARA CD2 PTPRB FCGR2B CEACAM1 GLB1 TLR6 H3-5 NKX6-3 H3-4 CTTN CDK6 FOXD3 MIF TIMP3 RSPO3 IFNA4 BCL2L11 CYP1A2 IGF2 CXCR1
IL23R C1GALT1C1 ASB1 NGF H3C13 MAOB H3-3B CDH26 IFNA6 IKBKG IGFBP3 IFNA13 H3C12 WNT3A ERBB3 IRF1 IFNA8 CD1D IFNA5 CLDN3 YAP1 ELANE IFNA16 IFNA21 SLCO2A1
IFNA7 IFNA10 IFNA14 APEX1 LCN2 HMGB1 CD63 SERPINE1 GGT1 CCR2 APOE PLAU HMGCR ENTPD1 SLCO6A1 XRCC1 SLC2A1 TNFRSF10A PAX5 TNFRSF13B IRF4 VEGFC DNMT3B CYP1A1 NLRP12
CSF1 IKBKE TYR CEACAM6 LCT APP LAG3 HSPE1 BIRC2 RAD51 HCLS1 IDO2 PROM1 MIER1 STAT5A PPP1R3A ELMO1 MUTYH NLRC5 TRAF3 CLU NLRP6 BMP4 CTSS POTEF
FOXM1 PKM F11R MRC1 RPS6KB1 IL10RA ADH1B AXIN2 SERPINC1 SDHC NPPB IGF1R KLK3 NR0B2 TLR8 ATP5PO SELP ALPI ARHGAP26 HLA-DQB1 ARHGEF7 NR3C1 SH2D1A BCR ENO1
TPH1 PDGFRB GJB1 GATA6 HSPB3 TRAF1 MUC16 CBS HRAS CD24 AVP PTGDR2 MAOA STK11 TRAPPC2L LAT2 SLC9A4 SOCS1 SAPCD2 CARD9 CCL18 REG1A ABCB1 CD81 CD36
CP IL6R ALK SLC11A2 CCR5 TWIST1 GSTM1 HAVCR2 HFE APOB FCGR2A BMPR1A CLEC7A CUBN DHFR TNFAIP3 TBK1 CD1C DAPK3 TNFRSF13C SRM UCHL1 BRCA2 SCARB1 ESR2
REG1B CHGB PTPRZ1 BDNF CALM3 CPA3 ANXA1 KLRK1 GLI2 CTSB HECA GHSR LTB DEFB4B HSPA1B CHIA LTBR LOC102723996 PYCARD REEP5 CDKN3 FUT1 NOS1 TIFA MBOAT4
THY1 CXCL3 EPRS1 HSPB1 MMP14 MAP2K3 B3GNT5 CD9 SPI1 TMPRSS2 SP1 TNFSF10 TPSAB1 MMP12 DHFR2 APOA1 CD83 A1BG TRIM21 RUNX1 NLRP1 GSDMD THBD CALML4 SLC7A2
BMI1 RARB GATA5 APBA2 CALML3 MAP3K5 GJA1 LRP5 COMMD3-BMI1 SLC2A4 NLRP5 CYP2B6 F2R SCARB2 TIA1 CCNA1 CDK1 IL23A CCNE1 PRKDC HSPB2 SLC16A12 ATG5 PRKAA1 CLEC4C
RET TMPRSS6 RPRML AMN CASP7 CXCR6 CALML6 CARD11 MYH14 KLF5 KRT18 ARFGEF3 CALML5 CASR TGFBR1 TNFRSF10B CA2 GLP1R TIMP2 TSHR FABP2 CTRL MAP1LC3B SLC26A9 CCN2
ALDH1A1 MAPK13 FGFR1 CDA PIK3C2A CTSD FOXO1 OGA PTPN22 R3HDM2 NRAS PTPRN KRT5 NTRK1 CCNA2 TXNIP POU5F1 EEF1A2 CT83 CD22 FOXD1 CD7 SOD2 GHRH LDHA
MREG ICOSLG JAK3 AXIN1 NKRF IL26 MAP3K7 ITIH4 TNFRSF4 XBP1 ADAMTS13 CFLAR POSTN FFAR3 TNFRSF19 CPA4 MAPK11 IRF8 AOC3 SDHB CISH INSR GIP IFNGR1 LRP1
PLCG2 ZEB2 CLIP4 PRSS1 JAG1 NOTCH2 CLDN5 TBC1D3K IL33R CAV1 GAD2 ZAP70 LALBA NOXA1 VDAC1 NF1 FADD HCAR2 GNAS MOG C6orf132 DAPK2 SLC18A2 SREBF1 ABCG2
VTN FPR2 CHEK2 ITGAL ATP7A HBD ATF2 BGLAP HIP1R DDC CTNND1 NFE2 CHST2 NLRP9 TYMS MAPK12 UGT1A1 MAF TSNAXIP1 HDAC1 LYN NOX4 LAMP1 SIVA1 CYBA
HSPA5 FOXO3 ERBB4 ADORA2A TGFB2 CCL7 HNF1B DIMT1 IL25 EZR FLT1 SAT1 SNCA HPGDS YBX1 NANOG COL1A1 CHST4 DROSHA MUC12 LGR4 CRIP3 LATS2 STMN1 ACKR4
UGT1A6 SLC9A1 IRGM PRDM1 GATA4 DUOXA2 AOC1 SFRP1 GOT2 CTSK TIRAP TXNDC5 DICER1 ALPP PHGR1 RECK CYP3A5 SLC40A1 TNFRSF9 MSH3 RETNLB DKK1 BTK TRPA1 MBP
MMP8 NRG1 MAP2K4 CHEK1 PDCD4 KITLG CCR1 TJP2 KCNQ1 TXN2 CARD8 H2AX LMNA FHIT DNMT3A DSG1 CYBRD1 EGR1 SLC30A10 TAB2 TP53INP1 SLC15A1 SSTR1 CCKAR SLC2A2
GZMA COL1A2 HDGFL1 PRDM5 PTGER1 HLA-DQA2 PF4 TAB1 IGFBP1 CD33 HLA-B UGT8 ULK1 CX3CR1 FOXA3 PRKCA KCNA3 CD320 CELA1 DLC1 SAA2 E2F1 IL16 TMC6 BACH2
FURIN CYP2C8 NTS PI3 APBA1 FUT9 SLC26A3 IFIH1 TNFSF4 CEACAM3 MTSS2 PIP SMS PPP1R1B UGT1A4 SPINK1 ATG7

Gene list: Gastritis
A stomach disease that is an inflammation of the lining of the stomach. (Human Disease Ontology, DOID_4029)
